Organism: Homo sapiens
Source: Probes & Drugs

Targets (14):
- NPSR1 (neuropeptide S receptor 1): biochemical pActivity 4.8
- MEX-5: biochemical pActivity 5.08
- TGR: biochemical pActivity 4.9
- USP2 (ubiquitin specific peptidase 2): biochemical pActivity 4.9
- MEN1 (menin 1): biochemical pActivity 4.95
- KDM4E (lysine demethylase 4E): biochemical pActivity 4.6
- MAPT (microtubule associated protein tau): biochemical pActivity 4.7
- HPGD (15-hydroxyprostaglandin dehydrogenase): biochemical pActivity 4.5
- FBXO3 (F-box protein 3): biochemical pActivity 4.95
- POS-1: biochemical pActivity 5.15
- ALDH1A1 (aldehyde dehydrogenase 1 family member A1): biochemical pActivity 4.65
- HTT (huntingtin): biochemical pActivity 5.1
- KMT2A (lysine methyltransferase 2A): biochemical pActivity 4.95
- GAA (alpha glucosidase): biochemical pActivity 4.3

Compound: PD229228
